# 15548776-Figure3a

Organism: Homo sapiens
Source: Harmonizome dataset GeneSigDB Published Gene Signatures
Set type: PubMedID
Association: gene-PubMedID associations by PubMedID of publication reporting gene signature
Measurement: association by data aggregation

Genes (31):
- FLT3LG (fms related receptor tyrosine kinase 3 ligand)
- TNFSF13B (TNF superfamily member 13b)
- INPP1 (inositol polyphosphate-1-phosphatase)
- LGALS2 (galectin 2)
- ATP8B2 (ATPase phospholipid transporting 8B2)
- IL7R (interleukin 7 receptor)
- STAT4 (signal transducer and activator of transcription 4)
- NFIC (nuclear factor I C)
- RALGDS (ral guanine nucleotide dissociation stimulator)
- JAM3 (junctional adhesion molecule 3)
- TNFRSF25 (TNF receptor superfamily member 25)
- TNFRSF1B (TNF receptor superfamily member 1B)
- C1RL (complement C1r subcomponent like)
- ITK (IL2 inducible T cell kinase)
- LEF1 (lymphoid enhancer binding factor 1)
- CAVIN1 (caveolae associated protein 1)
- SEMA4C (semaphorin 4C)
- BIN2 (bridging integrator 2)
- HCST (hematopoietic cell signal transducer)
- TBC1D4 (TBC1 domain family member 4)
- TNFSF12 (TNF superfamily member 12)
- GALNT12 (polypeptide N-acetylgalactosaminyltransferase 12)
- GNAQ (G protein subunit alpha q)
- SKI (SKI proto-oncogene)
- RAB27A (RAB27A, member RAS oncogene family)
- TEAD1 (TEA domain transcription factor 1)
- ACTN1 (actinin alpha 1)
- HOXB2 (homeobox B2)
- SELENOW (selenoprotein W)
- FLNA (filamin A)
- CD7 (CD7 molecule)

Study: PMID:15548776
Link: http://genesigdb.org/genesigdb/signaturedetail.jsp?signatureId=15548776-Figure3a
